# autosomal dominant Wolfram syndrome

Organism: Rattus norvegicus
Source: Rat Genome Database disease ontology annotations
Evidence codes: ISO sequence orthology

A Wolfram syndrome that is characterized by congenital progressive hearing impairment, diabetes mellitus, and optic atrophy and that has material basis in autosomal dominant inheritance of a heterozygous mutation in the WFS1 gene on chromosome 4p16.

Genes annotated directly (2):
- Cdk13 (cyclin-dependent kinase 13): ISO from ClinVar PMID:25741868
- Wfs1 (wolframin ER transmembrane glycoprotein): ISO from CTD; ISO from OMIM; ISO from ClinVar PMID:10521293

Identifier: DOID:0080584
Synonyms: progressive hearing loss with optic atrophy and/or impaired glucose regulation; WFSL; Wolfram-like disorder; WOLFRAM-LIKE SYNDROME; Wolfram-like syndrome, autosomal dominant
Parent terms: is a autosomal dominant disease; is a Wolfram syndrome
